Organism: Homo sapiens
Source: Harmonizome dataset GeneRIF Biological Term Annotations
Set type: biological term
Association: gene-biological term associations from literature-supported statements describing functions of genes
Measurement: association by literature curation

Genes (13):
SPINK5, RPGR, RARB, UGT2B10, HTR2A, IMPDH2, LRRK2, EP300, PPARG, RARG, DRD2, RYR1, RARA

Gene set: inter
